# KLF2

Organism: Homo sapiens
Source: Harmonizome dataset Pathway Commons Protein-Protein Interactions
Set type: interacting protein
Association: protein-protein associations from low-throughput or high-throughput protein-protein interaction data
Measurement: association by data aggregation

Kruppel-like factor 2. Kruppel-like factors (KLFs) are a family of broadly expressed zinc finger transcription factors. KLF2 regulates T-cell trafficking by promoting expression of the lipid-binding receptor S1P1 (S1PR1; MIM 601974) and the selectin CD62L (SELL; MIM 153240) (summary by Weinreich et al., 2009 [PubMed 19592277]).[supplied by OMIM, Feb 2011] (NCBI Entrez Gene Database, 10365)

Genes (10):
- SLC1A2 (solute carrier family 1 member 2)
- FBXW7 (F-box and WD repeat domain containing 7)
- WWP1 (WW domain containing E3 ubiquitin protein ligase 1)
- GATA6 (GATA binding protein 6)
- GATA5 (GATA binding protein 5)
- ELAVL1 (ELAV like RNA binding protein 1)
- GSK3B (glycogen synthase kinase 3 beta)
- EP300 (EP300 lysine acetyltransferase)
- UBC (ubiquitin C)
- SMURF1 (SMAD specific E3 ubiquitin protein ligase 1)

Link: http://www.ncbi.nlm.nih.gov/gene/10365
